Pro-Longevity genes
Drosophila melanogaster, GenAge model organisms

Genes (125):
- yata (yata): manipulation: lifespan decrease
- hsp70: manipulation: lifespan increase
- VhaSFD (Vacuolar H[+]-ATPase SFD subunit): manipulation: lifespan increase up to 10%
- fkh (fork head): manipulation: lifespan increase up to 14%
- bam (bag of marbles): manipulation: lifespan increase up to 50%
- Su(var)205 (Suppressor of variegation 205): manipulation: lifespan increase and decrease
- Atg8a (Autophagy-related 8a): manipulation: lifespan increase and decrease
- hook (hook): manipulation: lifespan decrease
- Prp19 (Pre-RNA processing factor 19): manipulation: lifespan increase up to 25%
- lt (light): manipulation: lifespan decrease
- dor (deep orange): manipulation: lifespan decrease
- SNF4Agamma (SNF4/AMP-activated protein kinase gamma subunit): manipulation: lifespan decrease up to 23%
- mle (maleless): manipulation: lifespan decrease up to 47.5%
- dpp (decapentaplegic): manipulation: lifespan decrease up to 28.89999962%
- Cbs (Cystathionine beta-synthase): manipulation: lifespan increase up to 43%
- mir-125 (mir-125 stem loop): manipulation: lifespan decrease
- Pka-C1 (Protein kinase, cAMP-dependent, catalytic subunit 1): manipulation: lifespan increase
- Hsp68 (Heat shock protein 68): manipulation: lifespan increase up to 20%
- GstS1 (Glutathione S transferase S1): manipulation: lifespan increase up to 33%
- Gclc (Glutamate-cysteine ligase catalytic subunit): manipulation: lifespan increase up to 50%
- POSH (Plenty of SH3s): manipulation: lifespan increase up to 14%
- rb (ruby): manipulation: lifespan decrease
- fabp (fatty acid binding protein): manipulation: lifespan increase up to 81%
- Pcmt (Protein-L-isoaspartate (D-aspartate) O-methyltransferase): manipulation: lifespan increase up to 39%
- Mrp4 (Multidrug resistance protein 4): manipulation: lifespan increase and decrease
- Atg3 (Autophagy-related 3): manipulation: lifespan decrease up to 28%
- to (takeout): manipulation: lifespan increase up to 26%
- Thor (thor): manipulation: lifespan increase up to 22%
- p38a (p38a MAP kinase): manipulation: lifespan decrease up to 40%
- MsrA (Methionine sulfoxide reductase A): manipulation: lifespan increase up to 70%
- Rbp9 (RNA-binding protein 9): manipulation: lifespan decrease up to 33%
- ry (rosy): manipulation: lifespan decrease
- Drp1 (Dynamin related protein 1): manipulation: lifespan increase up to 21%
- Stat92E (Signal-transducer and activator of transcription protein at 92E): manipulation: lifespan decrease up to 33%
- Sirt1 (Sirtuin 1): manipulation: lifespan increase and decrease
- Trxr1 (Thioredoxin reductase 1): manipulation: lifespan increase
- Mt2 (Methyltransferase 2): manipulation: lifespan increase
- 5009: manipulation: lifespan increase up to 21%
- bsk (basket): manipulation: lifespan decrease up to 16%
- bchs (blue cheese): manipulation: lifespan decrease up to 45%
- Nmdmc (NAD-dependent methylenetetrahydrofolate dehydrogenase): manipulation: lifespan increase up to 120%
- Pcyt1 (Phosphocholine cytidylyltransferase 1): manipulation: lifespan increase up to 8%
- GLaz (Glial Lazarillo): manipulation: lifespan increase and decrease
- Akt (Akt kinase): manipulation: lifespan decrease up to 11%
- Ilp6 (Insulin-like peptide 6): manipulation: lifespan increase up to 15.60000038%
- Sirt4 (Sirtuin 4): manipulation: lifespan increase up to 20%
- Zw (Zwischenferment): manipulation: lifespan increase up to 38%
- Mad (Mothers against dpp): manipulation: lifespan decrease up to 22.20000076%
- cm (carmine): manipulation: lifespan decrease
- park (parkin): manipulation: lifespan increase up to 28%
- Cat (Catalase): manipulation: lifespan increase up to 33%
- Hsp27 (Heat shock protein 27): manipulation: lifespan increase up to 30%
- Dci (Dodecenoyl-CoA delta-isomerase): manipulation: lifespan increase up to 31%
- Mnt (Mnt): manipulation: lifespan increase and decrease
- foxo (forkhead box, sub-group O): manipulation: lifespan increase up to 33%
- magu (magu): manipulation: lifespan increase up to 5.300000191%
- p38b (p38b MAP kinase): manipulation: lifespan decrease up to 60%
- Hsp26 (Heat shock protein 26): manipulation: lifespan increase up to 30%
- inaE (inactivation no afterpotential E): manipulation: lifespan increase up to 73%
- Gadd45 (Growth arrest and DNA damage-inducible 45): manipulation: lifespan increase up to 77%
- Cdk5 (Cyclin-dependent kinase 5): manipulation: lifespan decrease up to 33%
- Dys (Dystrophin): manipulation: lifespan decrease
- Prx5 (Peroxiredoxin 5): manipulation: lifespan increase up to 30%
- Atg7 (Autophagy-related 7): manipulation: lifespan decrease
- SdhC (Succinate dehydrogenase, subunit C): manipulation: lifespan decrease up to 22%
- Trx2 (Thioredoxin 2): manipulation: lifespan decrease
- Pgam5 (Phosphoglycerate mutase 5): manipulation: lifespan decrease up to 9%
- rut (rutabaga): manipulation: lifespan decrease
- Prx2 (Peroxiredoxin 2): manipulation: lifespan increase up to 29%
- Vinc (Vinculin): manipulation: lifespan increase up to 150%
- 7351: manipulation: lifespan increase up to 30%
- Daxx (Daxx-like protein): manipulation: lifespan decrease up to 20%
- CG3776 (uncharacterized protein): manipulation: lifespan decrease up to 38.79999924%
- CG14207 (uncharacterized protein): manipulation: lifespan increase up to 5%
- MTF-1 (Metal response element-binding Transcription Factor-1): manipulation: lifespan increase up to 40%
- elav (embryonic lethal abnormal vision): manipulation: lifespan decrease up to 66%
- mir-14 (mir-14 stem loop): manipulation: lifespan decrease
- Hsc70-3 (Heat shock protein 70 cognate 3): manipulation: lifespan increase up to 27%
- Nadsyn (NAD synthetase): manipulation: lifespan increase
- Sirt6 (Sirtuin 6): manipulation: lifespan decrease up to 20%
- Pex16 (Peroxin 16): manipulation: lifespan decrease up to 75%
- Tsc1 (Tsc1): manipulation: lifespan increase
- Hsp67Bc (Heat shock gene 67Bc): manipulation: lifespan increase up to 6%
- g (garnet): manipulation: lifespan decrease
- Atg1 (Autophagy-related 1): manipulation: lifespan increase up to 25%
- Top3alpha (Topoisomerase 3alpha): manipulation: lifespan decrease up to 20%
- Nf1 (Neurofibromin 1): manipulation: lifespan increase up to 68%
- gig (gigas): manipulation: lifespan increase
- Gclm (Glutamate-cysteine ligase modifier subunit): manipulation: lifespan increase up to 24%
- Pi3K92E (Phosphatidylinositol 3-kinase 92E): manipulation: lifespan decrease up to 5%
- Sod1 (Superoxide dismutase 1): manipulation: lifespan increase and decrease
- AMPKalpha (AMP-activated protein kinase alpha subunit): manipulation: lifespan increase up to 20%
- Scgdelta (Sarcoglycan delta): manipulation: lifespan decrease up to 30%
- kermit (kermit): manipulation: lifespan decrease up to 30%
- Pten (Phosphatase and tensin homolog): manipulation: lifespan increase up to 12.69999981%
- Pink1 (PTEN-induced putative kinase 1): manipulation: lifespan increase up to 18%
- fh (frataxin): manipulation: lifespan increase up to 35%
- azot (ahuizotl): manipulation: lifespan increase up to 54%
- rho-7 (rhomboid-7): manipulation: lifespan decrease
- fwd (four wheel drive): manipulation: lifespan increase up to 9%
- SdhB (Succinate dehydrogenase, subunit B (iron-sulfur)): manipulation: lifespan decrease up to 66%
- sug (sugarbabe): manipulation: lifespan increase up to 9%
- car (carnation): manipulation: lifespan increase
- Ire1 (Inositol-requiring enzyme-1): manipulation: lifespan decrease
- eEF1alpha1 (eukaryotic translation elongation factor 1 alpha 1): manipulation: lifespan increase up to 41%
- NLaz (Neural Lazarillo): manipulation: lifespan decrease up to 30.79999924%
- Mlp84B (Muscle LIM protein at 84B): manipulation: lifespan decrease up to 35%
- Naam (Nicotinamide amidase): manipulation: lifespan increase up to 30%
- Sod2 (Superoxide dismutase 2 (Mn)): manipulation: lifespan increase and decrease
- hop (hopscotch): manipulation: lifespan increase and decrease
- Men (Malic enzyme): manipulation: lifespan increase up to 45%
- DJ-1alpha (DJ-1alpha): manipulation: lifespan decrease
- TrxT (Thioredoxin T): manipulation: lifespan increase up to 15%
- dj-1beta (dj-1beta): manipulation: lifespan decrease
- cert (ceramide transfer protein): manipulation: lifespan decrease
- Gnmt (Glycine N-methyltransferase): manipulation: lifespan increase
- hebe (hebe): manipulation: lifespan increase up to 24%
- Atg2 (Autophagy-related 2): manipulation: lifespan increase up to 28%
- mir-34 (mir-34 stem loop): manipulation: lifespan decrease
- Rdh (Red herring): manipulation: lifespan increase up to 8%
- cher (cheerio): manipulation: lifespan increase up to 9%
- myo (myoglianin): manipulation: lifespan increase up to 25%
- srl (spargel): manipulation: lifespan increase up to 33%
- Sirt2 (Sirtuin 2): manipulation: lifespan decrease up to 20%
- ImpL2 (Ecdysone-inducible gene L2): manipulation: lifespan increase up to 23%
